# posterior horn of lateral ventricle choroid plexus

Organism: Mus musculus
Source: Alliance of Genome Resources curated wild-type expression
Aspect: anatomical structure

Genes expressed here (1):
- Wwox (WW domain-containing oxidoreductase): (TS25, immunohistochemistry) PMID:15026124

Identifier: EMAPA:18781
Parent terms: part of lateral ventricle choroid plexus; part of posterior horn of lateral ventricle
